autophagy
Candida dubliniensis CD36, Gene Ontology annotations

The cellular catabolic process in which cells digest cellular materials, such as organelles and other macromolecular constituents, or non-self materials such as intracellular pathogens. Autophagy serves to provide essential nutrients under conditions of cellular stress; or can remodel intracellular structures during cell differentiation.

Identifier: GO:0006914
Parent terms: is a catabolic process; is a process utilizing autophagic mechanism
Child terms with annotated genes: autophagy of mitochondrion (3); macroautophagy (11)
Aspect: biological process
Evidence codes: IEA electronic annotation

Genes annotated directly: acts upstream of or within, IEA (6):
ATG9 CD36_02050 CD36_02710 CD36_11380 CD36_52930 CD36_73550

Further genes annotated to more specific terms (8):
- ATG1 (serine/threonine protein kinase)
- ATG15 (triglyceride lipase)
- AUT7 (ubiquitin-like protein)
- CD36_00810 (uncharacterized protein)
- CD36_12930 (uncharacterized protein)
- CD36_28350 (cysteine protease)
- CD36_45230 (uncharacterized protein)
- SNX4 (Snx4p)
